Relations of Homo sapiens DNAAF3 in curated interaction databases, through Pathway Commons

DNAAF3 interacts with RANBP2 (IntAct/BioGRID) [PMID 30021884]; SP6 (IntAct/BioGRID) [PMID 26186194, 28514442, 33961781]; SYVN1 (BioGRID) [PMID 32738194]; TMEM259 (BioGRID) [PMID 32738194]; XPO1 (BioGRID) [PMID 26673895].